Gene list: r3 liminal central gray
Species: Mus musculus (genes given as human orthologs)
Database: Harmonizome dataset Allen Brain Atlas Adult Mouse Brain Tissue Gene Expression Profiles
Set type: tissue
Association: gene-tissue associations by differential expression of gene across tissues
Measurement: gene expression by in situ hybridization

High expression (571):
SARAF, SOX5, DPP7, DBH, OVGP1, GLRA2, SYCP2, GPX2, DMRTA1, RAB33B, IFT43, SV2A, STX17, CA5A, CEPT1, CYB561, SHOC2, CRIPT, CAND1, ZNF397, COL9A2, OR6F1, ATAD3A, PARN, COBLL1,
TMEM61, RP2, SRSF9, TRMT112, ATG2B, APMAP, CHRNA1, ADPRM, MIEF1, TADA2B, ATP13A2, WASHC5, CRIP3, PRKAR2A, RABGAP1, AKR1B1, SLC6A2, CFLAR, MTRF1L, PM20D1, GLB1, PRKDC, EIF3K, DFFB, COX7B,
PRDM11, RLN3, REL, OSGIN2, MINAR2, LIPT2, USP39, NT5C3B, MAST2, TAB3, SLC31A1, TCN2, TC2N, NELFB, ACY3, WRAP53, NPLOC4, PRKAR1B, DSTYK, HADHB, CBFB, BATF, BBOF1, LOC728392, METTL15,
NDC1, SOSTDC1, TMED10, NDUFA7, ODAM, LGALS2, NMNAT1, FEM1B, PCDHGA3, AP1G1, NHLH2, EYA2, CST3, KPNB1, TMEM165, FNDC8, ZNF142, SDK1, BLOC1S1, FRMPD1, SLC35G2, MOCS2, TRPM7, SPTSSA, SGO1,
BMP6, AP3M1, TMED3, C6orf118, USP29, KRT18, BTBD7, SDAD1, SLC28A3, ATG2A, JAG2, GTF2E1, HCRTR1, EEF1A1, DPYSL2, FLII, HM13, COL11A2, SF3B2, TSPAN32, CLPTM1, RRAGA, PLIN2, SC5D, C1QB,
ALKBH5, TRMT2B, ZEB1, FBXO33, ONECUT1, COG5, SMAD9, RSPH14, CAPN15, CACYBP, KLHL9, PHOX2A, PMEPA1, NSG1, MEA1, FAN1, COPRS, TMEM192, GRIP1, EIF1AX, GABPB1, KDM4D, NAGK, RAB7A, RPS16,
VAMP4, PSMB6, KLHL27, IGFBP2, MAOA, SCAP, ZNF275, CLINT1, BOLA1, S100A13, LEMD3, TMX2, LRRC47, CRAMP1, EMX2, ING3, PIM2, ANKS3, TRIM66, PBDC1, MSGN1, LAMB1, MUL1, TYMP, TMEM72,
PKD2L1, FAM216B, TAFA5, AGR3, SNTB1, FBXL2, CLDN1, SLC25A39, PGPEP1L, PGM3, PDIA6, TRAPPC8, RIT2, IBTK, PREP, KLHL38, CREBL2, RAC3, TCAIM, SLC23A3, TFF3, FOXA3, TMEM87B, CAB39L, SERPINF1,
AEN, COA3, USP22, PLAC8, CLEC12B, SMPDL3A, SREBF2, GMPPA, SNX32, RAVER1, UGT1A6, CCT2, DNAH14, CASTOR2, TLN1, ATP8B1, DESI2, RFXANK, CPT1A, C11orf24, TMPRSS11A, ATRIP, TONSL, PABIR1, ZNF112,
RALGPS1, TAFAZZIN, ZWINT, RCN2, MROH9, VSIG1, NAGLU, C14orf119, PBXIP1, RNF217, RUSF1, CTSV, PALM2AKAP2, EGFLAM, IFT22, CYP2C18, ALOX12, DISP1, CCDC89, MRPL49, GSTO1, MOXD1, RIDA, MRPL24, KNTC1,
STAU2, PLEKHN1, SH3BGRL2, SLC22A17, IFT81, EVX1, KIF17, ZFYVE16, GDAP1L1, BBS5, SMARCA5, TECRL, C16orf86, CHID1, PJA1, ARMC6, CLDN23, NFE2L1, NAP1L3, GHR, ASB1, PIKFYVE, UQCRFS1, CYP7A1, DDX21,
FNDC5, PSMA5, MRPS10, MICALL2, FAF2, SELENOS, MCRIP1, ATL3, GARNL3, TFAM, NAP1L4, PIF1, RLIM, ZNF329, NSDHL, PSMB9, EMB, FAM162A, ZNF236, TXNRD1, ASB5, GABPA, FAM227A, CCT5, CSGALNACT2,
GPALPP1, DGUOK, IFNLR1, ZFX, LRRC46, SLC16A1, CD82, ASB14, DCUN1D5, NSD2, RNF166, RTL5, ZNF276, ST8SIA3, HIGD2A, OR4N5, ABHD2, RAB11A, CDA, HDAC3, PNKP, ITPKB, ALDH2, ISCA2, NEIL1,
COPS6, CDV3, TOR2A, GOLGB1, DACH1, SFXN4, NBAS, SERAC1, COX11, VLDLR, TAF6, MKRN3, LIN7C, PRODH2, AMPD2, DDX5, CAND2, ZUP1, RBL2, STX7, SRI, WIPI2, BOD1L1, LY6G5B, TRAF7,
NECAP1, CYP4F2, NIPSNAP1, OLFM2, ACADL, SS18, ATP11A, NYAP1, SNX30, SNRPB2, NOL7, PWWP3B, ALKBH1, SAXO4, NUCB1, SUPT4H1, BCL9, CHCHD4, TTN, SPATA32, TEX9, FRMPD4, USP20, MAVS, SLC23A2,
CFAP206, EIF2S2, LIN28B, SNAP29, UBXN1, STX12, SCRN1, PTPN23, CISD1, STARD4, THOC7, RABAC1, COMTD1, IGDCC4, RIC8A, C4orf51, IGSF5, DLK1, XRRA1, PCDHB1, CHCHD10, SALL1, LIMD1, NTAQ1, TNFSF13,
CCT7, ELOVL7, KIAA1191, CDH13, DNAI4, MAEL, RHOA, UBR4, OR51I2, CHFR, ATF4, GKAP1, MAP2K7, SUSD2, NDUFA3, SLC24A5, MGARP, MRPL35, SGSM2, ACSL1, GORASP2, HEXA, NDRG2, NPC2, CCND3,
GRK2, LARP4, GCNT2, DRAM1, SRP68, ALDH1A3, RAB3GAP2, UBE2L3, GNL3, RPL15, MAP3K2, NMNAT2, NME2, CHUK, CIAPIN1, TRIM7, MGAT4B, CRISP1, FBXO41, PIRT, DGAT1, RAB22A, TBXAS1, SH3GL1, EGFL8,
TMX3, CTNNA1, SLC4A5, CGREF1, PGCKA1, VCAM1, DPYSL5, CA14, WLS, PRORP, DHX36, EBPL, MKKS, VPS4B, ZNF35, MLLT1, POLR3K, RABEP1, FKRP, SLC35B3, BMPR2, NODAL, DNAAF9, XIAP, KRT34,
PHYKPL, KIF2A, APBA3, OLIG3, HYOU1, CCDC97, KRT82, EXOC4, KIF3A, PRPF40B, IDI1, CLCN7, C4orf36, INSIG1, CLIC3, DHX37, IGF1, TJP3, SDHB, TRIM35, MAP4K4, AQP11, TBC1D32, ALG10, NAE1,
USP19, THOC5, ABHD4, NAXE, TMEM225, LMNTD2, FSTL5, TM9SF2, FAM181B, MAST4, SEC23A, MYO1E, UTP3, ANXA7, GYG1, NACC1, NUDCD1, GTF2A1L, MOB4, GRK4, PLEKHA8, KMT2A, TCTA, RPL35, KLHDC10,
MRPL54, VAT1L, AVPR2, SELENON, PRPS2, S100A9, FTMT, ACACB, ANKS1A, COA4, HGS, TBC1D15, CPNE3, PGM1, PARP4, FBXL19, NUDT16L1, SELENOO, VEGFD, MSMO1, ZNF628, DRG2, PTGR2, QNG1, PTPRB,
TP53INP2, SMYD5, HDAC11, CLN8, PSMC1, GLRX3, PEX11G, AZIN2, SNCG, XPO6, WDR77, MTERF3, IDH1, HSF5, SURF4, NUP54, YIPF6, DDX25, HGH1, MARCHF11, HSPA4L

Low expression (390):
BCL2L11, AADAT, NATD1, PAN3, ZDHHC6, PRSS23, RAB27A, PLXNC1, PLA2G15, GOLT1A, LPAR4, GABRA5, ZDHHC4, AP5M1, EEFSEC, SLC66A1, SUSD6, APOH, TTC8, SMC4, PKHD1L1, PPP1R9B, DUOXA1, TMA16, SMG5,
TMEM174, ZCCHC24, ILF2, CDK19, GRHL1, NCAPH, PPM1D, IL2RB, CBX2, EIF4EBP2, APPBP2, CD5, SAA2-SAA4, ERN1, ILKAP, OR52B2, ZMAT5, ANKRD2, ZNF623, INF2, CNGA1, SLC35E2B, VPS37C, LAP3, ZSWIM1,
HTRA4, CSNK2A1, CDC20, CLCA2, PAH, TSPAN14, BCL7C, CIMIP5, TERB1, IL36B, HOXC12, CZIB, FANCD2, FGD2, ACOT12, OR1I1, RASL10A, ATF7IP2, KLHL10, NFYB, AGPAT5, LCOR, SLA2, POU4F2, SPMIP3,
HOOK2, GET3, EPN2, ATP6V0C, FOXH1, RHEBL1, GPR155, OMA1, CCDC77, DOK3, SLC41A1, GSC, MTX1, PARP9, A1CF, ISY1-RAB43, ICOS, WNK2, DHFR, GTF2E2, SYNGR4, RPS6KB1, RSPO4, ZSWIM3, HARS2,
NPAS4, GMNC, CXCL13, CD300E, NDUFB7, THBD, RNPS1, ESRP2, NOC2L, SCNN1A, RNPC3, CDH19, FEM1A, KNG1, HEATR1, POLR2H, SP6, RLBP1, SLC38A11, SYTL4, FUBP1, C19orf25, MAIP1, TENM4, METAP2,
ICAM2, ARHGEF25, COL12A1, CCHCR1, KIF2C, CINP, NADSYN1, ERBB2, NUMB, SLC68A1, RAD54B, MPZL2, ZNF22, GSTA3, ZNF148, COL7A1, EMG1, ECSIT, PLSCR1, BTBD3, MICAL1, HSD3B7, CCDC154, APOBEC3B, CD53,
AVPI1, PLEKHG5, WDR36, VRK2, MFAP2, ADAM10, TIPIN, MAN1C1, TEX55, HORMAD2, DTD2, TMEM100, LRRC40, RARS1, NEURL3, DERL2, OPLAH, OPRD1, DLG1, RBM39, LRRC30, SSRP1, RETN, MAJIN, EIF2AK3,
DCTPP1, DHRS11, GPN2, PRSS45P, NHP2, CCR5, RP1L1, SORT1, EXTL3, PDE6A, SERPINA1, HIVEP2, PRKAG2, TBX6, POLR3H, SGCE, MPP3, CARD11, GARIN5B, LOXL4, LDLRAP1, TMEM121B, TSGA10IP, BTBD2, MBNL2,
OTUD6A, SPTBN4, DHTKD1, H2AC15, CCNT2, RCC1, NCOA2, CLCA1, TDP1, OR8H1, SLC25A41, G6PC2, ANGPT2, LIPG, KRT1, XRN2, TMEM144, SQOR, ARG1, CHST6, NFU1, KRT15, SOWAHD, TLR1, PELI1,
PRMT2IP, RETREG1, SH3TC2, VSX1, OR11L1, SBSN, SLC9A1, PSMB8, MISP, EHBP1, ZNF346, CRTC2, DOCK4, DDX20, RBM22, OAZ3, HTRA1, PFAS, CRY2, CEP290, CIZ1, BRD3, AP5S1, AQP7, SKA2,
OPN4, CPSF3, CRABP2, POLM, TMEM39B, SPMIP5, B4GALT3, OR9A2, SI, MMP21, EFCAB5, TNXB, ITGAM, LPAR3, SERTAD2, PROC, SSTR4, TUT7, CDCA5, BKGD, SEC22A, MGAT1, FGF5, RNF40, GPAT2,
NAB1, TOR1B, SBNO1, RAD51AP1, ADGRF4, CPA4, MIOS, HSD17B1, CRISP2, MAB21L3, HBS1L, C11orf68, DTYMK, SLC44A3, NMD3, POLE3, HES5, IPO13, YIPF4, TMOD4, MRPL12, CCR10, GPR152, TEP1, TOMM6,
SLC33A2, C5orf52, ARFIP2, OR10P1, ITGB3BP, PHF21B, TCAP, ITGB7, ACO1, AREG, PRR3, CLDN19, MTERF4, HIGD1C, ZFAND5, SMPD4, TSLIG3C, B4GALT6, TRPC6, FRMD6, SLC6A6, ZPR1, DPYS, MDFIC, PHF23,
HACD4, SFXN2, HOXB4, SMC5, GRXCR1, FBXO47, SLC9A2, TRIB1, GABRP, SORCS3, ITM2B, SCYL3, NUP35, FAHD1, ETS2, SNX3, TMEM17, METAP1D, TMEM202, GALR3, UHRF1, CDK2, HEYL, IKZF1, GPR150,
NUTF2, SYPL2, PACRGL, DMRT3, CREM, STC1, KCTD19, FNBP4, SPATA2L, QRICH1, HSPB1, INTS7, RFX7, CAV3, COL4A3, LHX2, AVP, NOL3, C14orf39, BANP, CEP95, FBLIM1, F2RL1, PRKAR2B, EFCAB6,
NAT14, REEP4, OSBPL6, NABP2, RPUSD1, TASOR, STAMBP, SLC12A4, SLITRK5, ANGEL1, FAM178B, RBM4B, COX10, RPAP2, GPR20
